# neurotransmitter reuptake

Organism: Homo sapiens
Source: Gene Ontology annotations
Aspect: biological process
Evidence codes: IEA electronic annotation

The directed movement of neurotransmitter molecules from the extrasynaptic space into the presynaptic cytosol.

Genes annotated directly: involved in, IEA (4):
SLC6A2, SLC6A4, SLC6A1, SLC1A2

Further genes annotated to more specific terms (13):
- SLC18A1 (solute carrier family 18 member A1)
- SLC18A2 (solute carrier family 18 member A2)
- SLC18A3 (solute carrier family 18 member A3)
- SLC18B1 (solute carrier family 18 member B1)
- SLC22A1 (solute carrier family 22 member 1)
- SLC22A2 (solute carrier family 22 member 2)
- SLC22A3 (solute carrier family 22 member 3)
- SLC29A4 (solute carrier family 29 member 4)
- SLC6A11 (solute carrier family 6 member 11)
- SLC6A12 (solute carrier family 6 member 12)
- SLC6A13 (solute carrier family 6 member 13)
- SLC6A3 (solute carrier family 6 member 3)
- SNCA (synuclein alpha)

Identifier: GO:0098810
Parent terms: is a neurotransmitter uptake; is a establishment of localization in cell
Child terms with annotated genes: dopamine uptake involved in synaptic transmission (3); serotonin uptake (9); amino acid neurotransmitter reuptake (4)
